Organism: Caenorhabditis elegans
Source: WormEnrichr library Phenotypes WormBase 2018
Set type: genes associated with a phenotype

Genes (154):
unc-29, npr-11, nlp-8, sem-4, C38D9.2, nlp-20, M01A10.7, unc-108, unc-76, unc-44, acr-3, dat-1, lov-1, unc-18, syg-1, flp-19, unc-115, unc-4, ocr-4, unc-98, C27H5.10, hcf-1, asic-1, flp-9, egas-3,
acd-2, 21ur-14100, odr-3, acr-19, sng-1, ric-19, trpa-2, unc-40, npr-20, unc-89, unc-105, acr-18, ocr-3, unc-38, T14B1.1, ocrl-1, delm-1, unc-63, dop-4, egl-20, ins-3, osm-9, unc-10, egl-27, unc-16,
lon-2, ins-11, unc-2, nlp-15, pcca-1, ins-31, ins-28, 21ur-2262, unc-69, del-7, nlp-12, srp-8, 21ur-4646, dpy-20, unc-14, asic-2, acr-21, acc-4, cat-2, bas-1, ins-27, egl-30, delm-2, nlp-18, T10A3.5,
npr-1, unc-30, flr-1, unc-77, gpa-3, unc-60, egl-11, gpa-12, gld-1, vab-7, egas-2, unc-116, unc-3, egl-17, unc-75, zyg-9, jnk-1, nca-2, flp-6, unc-1, gly-2, lig-4, unc-101, unc-118, egg-5,
ins-2, trp-2, 21ur-7268, lev-1, sma-2, cat-4, npr-5, rab-3, unc-68, egl-19, eat-16, npr-3, F54E4.4, unc-9, 21ur-4260, unc-104, ins-18, acr-11, 21ur-8078, unc-42, egl-12, trpa-1, 21ur-5158, goa-1, asp-9,
nlp-1, pdl-1, acr-6, C27H5.9, unc-26, sma-3, tom-1, acd-5, unc-37, gpc-1, trpl-5, mec-10, egl-28, acr-15, ins-25, ins-15, acr-9, snf-6, egl-8, snf-1, ins-35, ins-22, T10A3.2, unc-34, nlp-3,
unc-127, unc-32, unc-8, basl-1

Gene list: body posture wavelength decreased WBPhenotype:0002295
